Relations of Homo sapiens WNT6 in curated interaction databases, through Pathway Commons

WNT6 interacts with CHEK1 (BioGRID) [PMID 33961781]; PITX2 (BioGRID) [PMID 23250740]; PORCN (HPRD) [PMID 10866835]; RHOU (BioGRID) [PMID 26598620]; SEC11A (BioGRID) [PMID 33961781]; SEC11C (BioGRID) [PMID 33961781]; SPCS1 (BioGRID) [PMID 33961781]; SPCS2 (BioGRID) [PMID 33961781].